Organism: Mus musculus
Source: Enrichr library ENCODE Histone Modifications 2015
Set type: genes marked by a histone modification in a cell type, from ChIP-seq
Resource: http://genome.ucsc.edu/ENCODE/downloads.html

Genes (1999):
Atp6v1e1, Agfg1, Usp44, Sdc2, D5Ertd605e, Ppp1r3f, Pomk, Tk1, Fchsd1, Cabyr, Dhx33, Xkr4, Arih1, Pdzd4, Gprasp3, Frmd8, Kif5a, Spata17, Bhlhe41, Kat2b, Ints12, Duoxa2, Mier2, C1ql3, Egflam,
Tab1, Ints1, Tmem158, Gm4349, Ppm1g, Rabep2, 0610039K10Rik, Scn1b, Kif22, Atg4c, Mdm4, Msc, Cxcl9, Mfn2, Mcat, Gmds, Slc38a7, Espl1, Clcn6, Echdc3, Zfp142, Matcap2, Aph1c, Kcnj8, Slc25a53,
Wdtc1, Tmem74, Ssh1, Prmt7, Zfp455, Gbp2, Trps1, Rnf227, Lrrc75b, Armcx1, Mlph, Gm16894, 5730455P16Rik, Plcl1, Vat1, Clec2d, Mycbpap, Zfp318, Nek5, Ebag9, Irgm1, Arid3c, Tmem214, Enkd1, 2310030G06Rik,
Gm15133, Ogfod3, Dennd2a, Cr2, Nudt14, Orc1, Dock2, Elapor2, Sez6l, Aig1, Trim58, Dpysl4, Itga2, Lrrc3b, Cdh3, Nipal3, B4galnt3, Apol6, Trim9, Mtcp1, Ip6k2, Prelid3a, Flad1, Gm6981, Mrpl42, Prtg,
Cggbp1, Lin7b, Taf5l, Rrp1b, Fadd, Flrt3, Nrdc, Slc41a2, Bvht, Dync2li1, Kcnq1, Hdhd3, Glb1l2, Cfdp1, Thumpd1, Tmem131, Zfp61, Zfp939, Gprin1, St7, Mir137, Tbl3, Fmnl1, Eps8l2, Cdhr1,
Rabggta, Top2a, Far1, Usp10, Tcf12, Zfp729a, Areg, Arf3, Dstn, Ap3d1, Gtf3c2, Zbtb43, Lpxn, Pde6d, Tspan2, Rpl22, Terc, Pcbd1, Polr2d, Chrna7, Tmem121b, Gchfr, Acd, Ust, Spc24,
Azin2, Pura, Sptlc1, Ythdc1, Txndc11, Rab29, Cenpt, Slc35a4, Dnajc16, Mad2l1, H2bc7, Nqo1, Fam124b, Edc3, Smap2, Med17, Tmem53, Foxd3, Noc4l, Rrp36, Zfp563, Ninj1, Kbtbd7, Ldhd, Ca2,
9330175M20Rik, Lsm11, Fstl3, Gm20554, Zfp661, Scn7a, Ascc2, Fut8, Tada2a, Fhit, Atg4b, Tmem170b, Crtc1, Pcgf1, Gm11696, Pacsin1, Fam186a, 6430571L13Rik, Zfp523, Sephs2, Retreg2, Mettl27, F8a, Gm5124, Itfg1,
Acyp2, Zfyve1, Dnm1, Kank4, Umps, Nkapl, Pgbd5, Gm12250, Tatdn2, Rbm4, 3110001I22RIK, Cachd1, Tspan31, Med1, Sult1a1, Snord104, Ogdhl, Hoxd13, Cyp2j9, C2cd4c, B4galt7, Bbs5, Lss, Naaa, Mir199b,
Tor3a, Tmem63a, Med12l, Shcbp1, Lrriq1, Klhl4, Insrr, Mppe1, Pick1, Rab3gap2, Psmd4, Fibcd1, Atf7ip2, Kdm1a, Naf1, Mospd3, Itm2b, Sh3bp5, Zfp810, Paqr5, Pts, Dnaaf3, Zfp7, Snx32, Akap8,
Batf, Zfp575, Prdm15, Clpb, Plscr3, Slfn8, Gpn2, Rab10os, Spdya, Cxcl1, Ticam1, Gpaa1, Pcdhga1, Eif3l, Ddit4, Sema4d, Usp53, Plekhg6, Bloc1s5, Gnptab, Gm11992, Lama3, Glrx2, Efhd2, Rbm12b1,
Vps13c, Zfp712, Phf1, Lyrm2, Tmed7, Iqcb1, Churc1, Pkdrej, Alcam, Cep41, Lamc1, Gm973, Zfp786, Copg2, Arhgap28, Arpc3, Snord38a, Trmt2b, Garem1, Cass4, Firre, Gse1, H3c4, Slc17a9, Prkra,
Yju2b, Tlr2, Mcm3, Phlda2, A330023F24Rik, Eci3, Yju2, Slc38a9, Krtcap2, Ldaf1, Wdfy3, Strip2, Spef2, Pigo, Zmynd12, Cchcr1, Hspa4l, Snx17, Dph7, Daw1, Oxa1l, Cep162, Fzr1, Dleu7, Ankrd6,
Aldh3b1, Pcmt1, Rab13, Rasl10a, Zfp459, Tert, Pcdhga6, Nsun3, Ing4, Gm16596, Esyt3, Mr1, Alg14, Ggt7, Procr, Syt14, Ino80c, Slc29a3, Ntaq1, Tead4, Helq, Stox1, Pax3, Sec13, Pon3,
Chrd, Actr1b, Magi2, Ift70a1, Hoxa3, B3glct, Cstpp1, Dedd, Cdyl2, Hint3, Ly75, Gabrq, Gdf1, Rims4, Riok1, Cdip1, Mir1893, Sema3c, Fam98c, Adam22, Mrpl33, Gper1, Akip1, Hmgcll1, Cdk18,
Lrpap1, Nckap1l, Zbtb45, Gm14379, Rchy1, Stk33, Ubqln2, Arfgef3, Zfp457, Tgm1, Zfp605, Vgll2, Sbk2, Crnde, Shisa5, Cs, St3gal3, Smug1, Pcolce2, Nkiras2, Amer1, Smim7, Chmp4c, Vps37c, Ammecr1,
Psmd6, Dusp26, Trappc3, Mybl2, Necab3, Tex26, Commd10, Ptgs2os, Gsdmd, Nol10, Atm, Gas2, Atox1, Pes1, 1700028I16Rik, Tmbim4, Deptor, Gtpbp10, Ggnbp1, Zfp773, Lpar4, Arg2, Srgap1, Mtln, Sec31b,
Zfp109, Nmd3, Gk5, Scg5, Alpk1, Tll2, Ywhaq, Nin, Tmem41b, Id4, Fzd9, Gm13031, Snrpg, Them7, Pcsk2, Mettl13, Nrk, Spcs2, Ifit3, Arhgef37, Zkscan16, Macrod1, Hus1, Dph2, Dpagt1,
Nelfa, Mrtfb, Trappc2, Speg, Zc3hc1, B430212C06Rik, Prdm6, Angptl1, Ice2, Commd1, Ccdc122, Nipal1, D330023K18Rik, Pabpc4l, Nck1, Mrpl48, Lamb1, Ncs1, Zfp612, Ror2, Rora, Borcs8, Tex9, Gne, Thoc6, Uaca,
Batf2, Pgap2, Ncapg2, H4c2, Tmc5, Esco1, Myom1, Mir5132, Dlat, Chrm2, Gad2, Ptpn21, Cp, Nusap1, Cryz, Mlh3, Gbp7, BC023829, Myo9a, Carf, Spata7, Syn1, Zfp820, Pcdhgb7, Pcdh8,
Trex1, Nfatc2ip, Gipc3, Pcdhgb1, Cfap20dc, Ppp1r10, Zfp850, Otud5, Antxr2, Irf4, Timm29, Sema6d, Dmap1, Fasn, Capn7, Zc3h13, Psmd12, 4930429F24Rik, Fntb, Slc47a1, Fam184b, Shoc2, Atp6v1h, Ccn4, Shroom3,
Paip1, Mturn, Wdr48, Mfap1a, Poglut1, Mfap5, Eif5a, Slc16a6, Ttc21b, Enpp5, Cyp4f16, Dhdds, Sash3, Hsp90b1, Rpn2, Snord49b, Snrnp70, Pcdhb15, Hoxa6, Fbxl21, Mir5100, Abcf1, H2ax, Zfp974, Mirlet7i,
A730008H23Rik, Fbxw9, Il1r1, Dctn3, Rbbp6, Tshz2, Mir5122, Acot2, Tnfrsf14, Mpzl3, Dennd4a, Colec12, Dnajc14, Kcnc1, Tmem44, Smpd2, Zfp938, Pmaip1, Ntn1, Prr16, Eef1a2, Mkks, Dagla, Rpa2, Cideb,
Ccdc112, 2310034G01Rik, Ccp110, Zfp933, Ufsp1, Psmg3, Tlx1, Ttc9, Exoc4, Accs, Npl, Lrrc45, Map4k2, Thoc2, H1f3, Arf4, Maff, Sugp1, Zfp572, Dusp2, Prox1, Ercc3, Pcdhga7, Wbp4, Slc33a2,
Ankrd27, Armc3, Bola1, Asrgl1, Dgat1, Mfsd2b, Utp3, 2810429I04Rik, Prr15, 9230116N13Rik, Usp31, Kbtbd6, Itfg2, Phf7, Cep20, Adap2, Cldn34c1, Plekha1, Clec2l, Mertk, Mtrf1, Gcgr, Zc3h12c, Pheta2, Slc75a1,
BC020402, Cbx1, Gfod2, Onecut3, Fars2, C3ar1, Tspan14, Prkcsh, Rab34, Sh3bp4, Slc16a12, Kcng3, Efl1, Noct, Pyroxd2, Ecm2, Atf7ip, Vat1l, Pelp1, Rab32, Stxbp2, Pygb, Htra1, Kcnk5, Cenatac,
Stard4, Tlr4, Tmem125, Cfap70, Akap5, Dnajc6, Cenpw, Smkr1-ps, Dnajb6, Rsu1, Ift57, Pcdhga5, Zfpl1, Bscl2, Hif1an, Fibin, Mok, Dpysl5, Btbd8, Tmem62, Rubcnl, Zfp65, Lmtk2, H2ac4, Nudt18,
Zbtb14, Smarcad1, Tmem151a, Prpf18, Naa16, Mir574, Csnk2a2, Pop7, Tmem26, Hpf1, Depdc5, Fbxl12os, Gnaz, Dhx38, Klhl32, Zfp935, Pxmp2, Myo5b, Nmt2, Sh3bgrl2, Mtif2, Kremen2, Fnbp1l, B930059L03Rik, Myocd,
Srek1ip1, Ppme1, 6530411M01Rik, Phf19, Pgpep1l, Pip5k1a, 1110038F14Rik, Haus2, Napg, Gm6787, Cfap299, Gm19466, 3830408C21Rik, Mc5r, Tial1, Ddx23, Nup205, Doc2a, Nmnat2, Mrpl16, Nbea, Ndfip1, Rsph9, Gal, Cerkl,
Has2, Mir212, Vac14, Hsd17b10, Tceal1, Nt5c, Gm10791, Coxfa4l3, Nkx6-1, Tmem260, Mir762, Ndufaf1, Cnr1, C030034L19Rik, Mon1b, Cdc6, Sat2, Gpsm2, Arl5b, Mid1, Ttc1, Noazfp, Wrap53, Naxe, Barx2,
Dlg2, Urb1, Ephx3, Ap1s3, Hspbap1, 4933408J17Rik, Parp1, Tns3, Mbnl3, Por, Aldh16a1, Atp6v1c2, Zfp418, Rdh12, Cfap263, Tcaf2, Scnn1g, Specc1, Zdbf2, Aldh9a1, Rbm46, Kdm3a, Clstn2, Plekhh1, Denr,
Tlr5, Nkd2, Tmem114, Fbxw17, Pawr, Prokr1, Adap1, Syce2, Coq7, Tnfrsf13c, Fam131c, Ccdc30, Zfp799, Ccdc51, Prim1, A630001G21Rik, Zfyve28, BC031181, Chrdl1, Zfp93, Tgfbi, A930001C03Rik, Fanca, Galnt17, Commd2,
Gm12522, Pou2f2, Gpn1, Ovca2, Haspin, Taf6, Cdk5rap2, Larp6, Tnfrsf23, Mir207, Prorp, Dlg3, Mix23, Rpain, Spata6l, Shroom4, Sypl2, Gsta4, Tdrd5, Cope, Il12rb2, Zfp456, Col4a3, Ergic2, P2ry2,
Gtf3c3, Runx1t1, Slc2a8, Mrgprf, Rnf144b, Dhx37, Xpo5, Dock1, Zfp354a, Miga1, Dpp8, Rab42, Slc6a7, BC022687, Rps6ka5, Mmp15, Mtfr2, 2610035D17Rik, Lratd1, Cdca4, Pcca, Efcc1, Tap1, Nt5c1a, Gpr12,
Mad2l2, Mapk1ip1l, Jam2, D130017N08Rik, Pacrgl, Atosa, Bcor, Aldh1l1, Hcn3, Zfp454, Gstp1, Tnpo3, 4930404I05Rik, Dhrs11, Vps51, Cxcl10, Pcdhga11, Cipc, Pthlh, Fis1, Faap24, Eif2s3x, Rnf39, Olfml2a, Spin2c,
Ppp1r1b, Orc6, Myrip, Cacnb2, 4933440J02Rik, Drd4, Zswim5, Harbi1, Gstp2, Fndc3c1, Zfp229, Scrn1, Mblac1, Tpcn2, Arhgap25, Tube1, Pcdhga4, Ephb3, Mrpl14, Mir3081, Mob3c, Tigar, Cd55, Serpinb1a, Man2c1,
Ppp1r42, Ttf2, Tctn3, Gnas, Tmem132a, Dmac2, Sec62, Slc41a1, Dipk1b, Rasal1, Mre11a, Anapc10, Arhgap11a, Fads6, Ssr2, Tmem218, A730056A06Rik, Stx8, Thoc5, Ca3, Stt3a, Rfc3, Synj1, C1qtnf2, Prelid2,
Ark2c, Ttpa, Emc9, Cstf2, Arid3a, Uqcc1, Ttll3, Gltp, Eml3, Agbl4, Ptdss1, Gpr162, Siah2, Ptges3l, Top2b, Disp3, Cetn3, Prxl2b, Spata2l, Mir99ahg, Golim4, Metrnl, Arsi, Abraxas1, Tcaf1,
Ciart, Zfp389, Sgta, Nup93, Drd1, Psmc5, Kbtbd4, Tmtc2, Parp14, 2900097C17RIK, Eif3c, Gstm7, Cldn22, Uba2, Sf3b6, Zfp963, Gata3un, Ing2, Zfp169, Pdzd11, Flt3, Ppic, Il20ra, Oxld1, H1f1,
Arl6, Slc43a3, Adamts5, Ppp1r16a, Nol3, Haus1, Dyrk3, Atad1, Stoml2, Apbb3, Fam3c, Rnls, Sun2, Hes5, Tars3, Snhg17, Pcyt2, Lrrc73, Tle2, Slc2a10, Arl3, 4933405D12Rik, Cfap43, Myb, Supv3l1,
Tmem50a, Gemin8, H2-Aa, Rbm15b, Rab1b, 2810405F15Rik, Neurl1a, Hdac2, Slc13a5, Zfp322a, Tll1, Stap1, Nme4, A230056P14Rik, Pcdhgb8, Zfp768, Jakmip3, Zfp184, Mroh5, Patj, Agfg2, Zfp1008, Dhfr, Cyp26a1, Mrps12,
Cbx5, Nxpe3, Ppp1r3c, Ndc1, Ppp6r1, Foxred2, Pycr1, Atp2c1, Zscan26, Pcdhb19, Rcan2, Or5m3b, Mrps5, Cage1, Zfp759, Phactr2, Pcdhga10, Dusp9, Arpin, Ceacam1, Itga8, Il4i1b, Samd12, Mrps17, Zfx,
Rps6kb2, Epb41l4aos, 4930520O04Rik, Pyroxd1, Aldh6a1, Xk, Tpm2, Rab9b, Ndufa10, Mocos, Nupr1, Dnajc10, Tor1b, A930011G23Rik, Poglut2, Zfp286, Ssh2, Ccn3, Prkar1a, Hs3st3b1, Cyb5d2, Frem2, Slc14a1, A930007I19Rik, Slc35b2,
Fosl1, Fam3a, Bms1, Cfap300, Mark1, Mir3091, Ift25, Lingo2, Atosb, Arl6ip4, Stard6, Galnt14, Coq3, Senp1, Mir9-2, Slc30a2, Paqr8, Gm12409, Zfp395, E130008D07Rik, Kat5, Glis1, Nmt1, Smim10l2a, LTO1,
Ganab, Steap4, Sec14l5, Selenbp1, Lrfn1, Hgh1, Erap1, Surf1, Gphr, Rab40b, Hfm1, Mak16, Rbfa, Pcdhb17, Casp12, Marchf10, Tent5b, Zfp410, Lrmda, Cd46, Slc60a2-ps2, Nptxr, Fam168a, Tspyl2, Arf2,
Ptprr, Mien1, Acot1, Trp53i13, Entrep3, Faap100, Srebf1, Dcdc2a, Lars1, Sbspon, Lhfpl4, Rims1, Stx11, Pcdhgb6, Rfc5, Lpcat2, Rprd2, Chac1, Adamts17, Ctu1, Magohb, Drc2, Neto1, Cnnm2, Frmd5,
Gorab, Rsad1, Helz, Nipsnap1, Slfn9, BC052040, Glcci1, Tmem221, Slc1a1, Mfsd6, Crabp1, Nckap5, Lipg, Polr2e, Mtmr9, Mtus2, Cyb561d1, 1700120C14Rik, C130021I20Rik, Ifi44, BC005764, Sox2, Sgcd, Kif6, Zfp784,
Proser2, Crlf2, Phpt1, Cd1d2, Uxs1, Cimip5, Dnaja2, Nudcd1, 4930444P10Rik, Chfr, Rif1, Insl6, Rbm17, Bsdc1, Klf8, Zdhhc1, Cenpu, Slc25a17, Nkx3-2, Alox12, Rem1, Ap1m1, Ggact, Zim1, Rtl6, Dhtkd1,
Dnai3, Zranb2, Pcmtd2, Mir199a-2, AK129341, Depdc7, Lrrc57, Rwdd3, Sv2a, Pop5, Dhodh, Smyd3, Fam167b, Slc36a4, Rab3ip, Amer2, Zkscan6, Zfp738, Ppp4r4, Kbtbd12, Fam53b, Gsc, Acy3, Fam89a, Trim11,
Snhg12, H2ac22, Pim1, Serpinb6b, Nit2, Zfp28, Asns, Dock11, Mapk7, Exoc2, Tmem170, Nvl, Gins1, Prxl2a, Ndufb10, Edc4, St6galnac3, Aldh3a2, Vangl2, FUT10, Pik3c3, Nfxl1, Eri3, Inpp5b, Vars1,
Mcmbp, BC053749, Dpp7, Rasgrf1, Ccdc8, Optn, Cfap276, Slc67a2, Ndufa8, Pelo, Gpr156, Cetn2, Isg20, Tmem43, Nmral1, Slc36a1, Rbm19, Zfp641, Zfp92, Vrk3, Gstm6, Tmem203, Cxcr4, Pdgfrl, Mrgbp,
Rasl11b, Eaf2, Rbsn, Adi1, Clip3, Hoxa13, Grb14, Hecw2, Pkd1l3, Atp5pf, Tgoln1, Kank1, Arhgap33, Irak4, Sdhaf3, Trim28, Rasgrf2, Zik1, Asf1b, Rrp9, Trappc4, Chsy1, Ptpn7, Pde1b, BC051142,
Stc2, Uba6, Cib2, Snapc2, Sec14l2, Bckdk, Ifit1bl2, Ddx46, 1700101I11Rik, 2310009B15Rik, Itm2a, Zfp85, Gata4, Plpp7, Ago1, Stk39, Casp3, Ttll9, Bkgd, Zfp27, Mettl18, Mrps6, Vcf2, Brd7, Lrat,
Rnf182, Col4a4, Mpdz, Letm1, Crtac1, Acot4, Sigmar1, Pole4, Tmem120a, Armcx4, Ssr3, Bub3, Nap1l3, Tmem108, Surf2, Chmp2b, Nhej1, Xpo6, H2bc15, Myl9, Zfp458, Calcrl, Iqck, Chst10, Hyal2,
Filip1, Zfp414, Mmd2, Slc16a14, Btk, Casp1, Mir21a, Taf1b, Dpm1, Paxbp1, Kcnj11, Adgrg2, Nup58, Tsn, Med6, Rab27a, Nup37, Ptdss2, Coch, Zfyve19, Adcy4, Med16, Enpep, Col13a1, Mmp28,
Myl1, Idi1, Paip2, Wnt9a, Slc19a3, Cers1, Bet1, Pskh1, Fam241b, Ift74, Copb2, Sema4f, AU022754, Ipo7, Cbr3, Lrrc27, Plekhm1, Mst1r, Zfp764l1, Dtd2, Creb3l2, Zfp872, Zfp953, P4htm, Dph6,
Tmem52, Fbxl3, Polr2f, Shisal2b, Aars1, Nme6, Plin3, Gtf2h4, Hccs, Med30, Plek2, Snx22, Ly6h, Elp6, Rbm48, Zfp110, Tagln3, Ak3, Mcm6, Ndufb7, Scml2, Gna11, Ube3d, Lsamp, Gm20257,
Rbm11, Chl1, 1700025G04Rik, Pbdc1, B3gnt3, Lrrc49, Etv1, Ghdc, Rnf122, Pcgf6, Alg9, Sgk1, Extl1, Lrig2, Kif26b, Utp15, Mtfp1, 1500009L16Rik, Minpp1, Cyp51, Tmed4, Gimap4, Ramp3, Ino80dos, Znhit3,
Rpe, Parp2, Wac, 1700056E22Rik, Nans, Pfkp, Fn1, Sntb2, Bmp7, Uqcc2, H2bc8, Nphp1, Gins3, Naga, 4930599N23Rik, Fbxw10, Stt3b, Ypel1, Zfp941, Map7d2, Nfatc2, Ethe1, Kctd16, Reps2, Dglucy,
Gpr68, Peg12, B230119M05Rik, Diaph3, Selenop, Gbf1, Tbl2, Gpr155, Spryd4, Nup62, Tamm41, AI661453, Srcin1, Rxylt1, Tgfbrap1, Mmp19, Tbx1, Zfp619, Fcrl2, Pcdhac1, Polr3b, Gbx2, Kcp, Btbd10, Cyp2r1,
Stat2, Cabcoco1, Shisal2a, Chchd3, Sdcbp2, Mctp2, Fam43b, Phospho2, Shisa2, Rdh11, Slc4a8, Smim43, Wrap73, Lrif1, Ankef1, Sf3a3, Racgap1, D330050G23Rik, Cyb5b, Shroom2, Rpp25l, Wwc1, Cnbd2, Rbm3os, Gfus,
Syndig1l, Zmym4, Snhg4, Msh2, Hfe, Jpt2, A330041J22Rik, Ptgfr, Rad9a, Shcbp1l, Mboat1, Fbxo25, Mtx3, Prc1, Mob3a, H2bc14, Mir100hg, Itpk1, Taf15, A630072M18Rik, C030037D09Rik, Epha4, Sox4, Flt3l, Rbak,
Dcps, Rilpl2, Phlpp1, Tent4b, Akr1c14, Gpx8, Adamtsl4, Ccdc160, Ms4a4d, H2ac12, Spire2, Atp1a3, Jmjd1c, C2cd5, Lppos, Ddx56, Mgmt, A630066F11Rik, H2bc6, Septin6, Abcb6, Oasl1, H2-Q4, C87436, Tmem68,
Perp, Mettl15, Stk35os1, Tmem14a, Marchf9, Imp3, Frs2, Zfp473, Abcb10, Ovol1, Cenpk, Zkscan5, 4921536K21Rik, Ccdc13, Uckl1, Fzd2, Dhx9, Cxxc5, Npy, Zfp334, Hint2, Fyn, Cep70, Zfp13, Antkmt,
Zfp429, Mitf, Abca9, St3gal6, Espn, Htr7, Hs3st1, Med11, Gatad1, Bag2, Tmem129, Cers6, Haus6, Msl3l2, Hook1, Eef1akmt2, Zfp385b, Spef1, Flywch2, Itpkc, Ddb1, Aif1l, Mast1, Lrp3, Gpr27,
Parp11, Ap4e1, Phka2, Cyp20a1, Xpo1, 4933404O12Rik, Cox4i2, Esr2, Ccz1, Poldip2, Zfp932, Caskin2, Mmp25, Gpt2, Fbxl15, Cryl1, Rgs9, Lpcat1, Epg5, Gimap8, Pdha1, Zswim9, Gusb, Rsph4a, Slx4ip,
Mak, Capn12, Scrn2, 4831440E17Rik, Snx2, Babam2, Bbs12, A930015D03Rik, Hpdl, Usp3, Slc2a12, P3h2, Sae1, Zfp324, Cdkal1, Armc6, Nrbp1, Polr3h, Zfp82, Alkbh3, Slc25a27, H2-Q10, Mier1, Kansl2, Zfp655,
Mtmr4, H2bc9, Hsbp1, Sfrp4, Ksr2, Tbc1d13, Cdc25a, Dusp22, Creb5, Gabbr2, Emx1, Ints9, Garem2, Gsto2, Mir34b, Akain1, Slc7a11, Tnni2, Clec2i, Rps6kc1, Pla2g15, Gtf2b, Rab20, Tfb1m, Proc,
Ggcx, Pvt1, Zdhhc7, Atf7, Cdh22, 1700065D16Rik, Pomgnt2, Dvl2, Vti1a, 1110038B12Rik, Fam174c, Mir1932, Zfp553, Zfp948, Dsn1, Metrn, Dyrk2, Snora78, Hoxc6, Cc2d1a, Ccnb2, 4732416N19Rik, Lrrc59, Zfp108, Arhgap35,
Cog7, Irf2bp1, Rad18, Ca5b, Art5, Ubiad1, Sec22b, Tbce, Phyhip, Ppp1r36, Arhgap36, Rrp12, Unk, Sct, Pnp2, Slc9b2, Pcdhb21, Fbp2, Nkx6-2, Spag8, Ntf5, Mlkl, Zmynd15, Nup98, Zfp983,
Tlcd4, Gm13446, Prkag2, Ahr, 2610306M01Rik, Bmyc, Msrb3, Nanos1, D17H6S53E, Fktn, Snrnp200, Zfp111, Zfp383, Shc2, Tnfsf9, Cgref1, Pmf1, Cmtr2, Esr1, Rhpn1, Capn5, Dag1, Dsel, Naalad2, Pdcl3,
Ift22, Ythdc2, Lrrc14, Zyg11a, Zfp385a, Trf, Rap2c, Haus3, Ikbke, Atp8b5, Spef1l, Prpf3, Mkrn1, Sh2b3, H2-Ab1, Srgap3, Cebpzos, Npy2r, Spag1, Gtf2f2, Zfp870, H2bc13, Hexa, Armh3, Magoh,
Lepr, Gm5134, AA388235, Hip1, Srd5a1, Hdac11, Trmt10b, Ralgapa2, Serinc5, Trmt5, Tigd3, Fam171b, Cnksr1, Slc9a8, Trmt10a, Foxo4, Abca8a, Armh4, AI317395, Ino80b, Rnf141, Zfr2, Rassf6, Kdm6a, Vstm2a,
Cuta, Castor2, Trp53bp1, Sptlc2, Vcpip1, Sec61g, 1810021B22Rik, Micu1, Gtf2a1, Ptgis, G6pdx, Smc3, Wdr46, Tnfaip6, Vps28, Cdc37, Pgbd1, Ilf2, Chd5, Rp2, Efcab12, Brd9, Bspry, Zfp11, Sh3bgr,
Ppfia2, 2310001K24Rik, Rasa2, Trdmt1, Isl1, Itga9, Rnf10, Eif2s3y, Ttc39b, Taf4b, Ankrd54, Lrig1, Gnb2, Gnptg, Brinp2, Cfap36, Dnajc2, Tubb3, Reps1, Col5a1, Socs4, Rhof, Smyd2, Prickle2, Gpr153,
Eno2, Slc7a4, Cyp4b1, Tpd52l2, Atg2b, Kif24, Itgb4, Klrg2, Ech1, Edn1, Slc9a1, Actr3b, Arhgef2, Ctnnd2, Prr13, Syt2, Lynx1, Psma5, Abcc9, Lgalsl, Cthrc1, Abcb1a, Gm13375, Rfc1, Neurl2,
Sorcs2, Insyn1, Saal1, Cdc16, Zfp940, Dipk2b, Dnaaf4, Lztfl1, Pik3r4, Znrd2, Them6, E130304I02Rik, C1d, Aatf, Pih1d1, Krcc1, Fv1, Tomm34, Zfp763, Rnf113a1, Lsm3, Mmadhc, Atp13a1, St8sia4, Vcpkmt,
Eid2, Ifitm10, Atf6, Drd5, Cavin3, Ric3, Armc10, Snai1, Nox4, Leng8, Samd14, Msmo1, 2810025M15Rik, Dnajc28, Ubfd1, Pbk, Jdp2, Zfp946, Tomt, Lysmd3, Wdr31, Prob1, Themis2, Galnt11, Srprb,
1810044D09Rik, Snord55, LHFP, Sco2, Gtpbp4, Pex5l, A230070E04Rik, P2ry14, Cnksr2, Sack1d, Gstt3, Tpr, Gpc6, Pcdhb14, Gtf2f1, Pheta1, Gca, H3c8, Ssh3, Ccdc68, 2900060B14Rik, Mir26a-1, Zfp658, Slc9a2, Chrnb4,
Gabre, 5730522E02Rik, Foxred1, Atp5mj, Ripply2, Mtbp, Tonsl, Adtrp, Nbr1, Myadml2, Zfp804a, Gfi1, Ift56, Lamc3, Casp4, Msx2, Tjp1, Dym, Cldn1, Surf6, Snrpb2

Gene list: H3K4me3 brown adipose tissue mm9
